GO term: DNA topological change
Species: Drosophila melanogaster
Database: Gene Ontology annotations
Description: The process in which a transformation is induced in the topological structure of a double-stranded DNA helix, resulting in a change in linking number.
Identifier: GO:0006265
Parent terms: is a DNA metabolic process; is a DNA conformation change
Aspect: biological process
Evidence codes: IBA biological aspect of ancestor; IDA direct assay; IEA electronic annotation

Genes annotated directly (8):
- scf (supercoiling factor): involved in, IDA PMID:9774687
- pho (pleiohomeotic): involved in, IDA PMID:17018295
- Top2 (Topoisomerase 2): involved in, IDA PMID:10786800; IDA PMID:2547764; IEA
- Tdrd3 (Tudor domain containing 3): involved in, IDA PMID:27582462
- Top3beta (Topoisomerase 3beta): involved in, IDA PMID:12023976; IDA PMID:27582462; IEA; IBA
- Top1 (Topoisomerase 1): involved in, IDA PMID:27582462; IDA PMID:6294622; IEA; IBA
- Top3alpha (Topoisomerase 3alpha): involved in, IEA; IBA
- mei-W68 (meiotic W68): involved in, IEA

Complexes and other annotated entities (1):
- TDRD3-TOP3B type IA topoisomerase complex: involved in, IDA PMID:27582462
